Lesch-Nyhan Syndrome, Neurologic Variant
Rattus norvegicus, Rat Genome Database disease ontology annotations

Identifier: DOID:9005497
Synonyms: HPRT Deficiency, Neurologic Variant
Parent terms: is a Lesch-Nyhan syndrome
Evidence codes: ISO sequence orthology

Genes annotated directly (1):
- Hprt1 (hypoxanthine phosphoribosyltransferase 1): ISO from ClinVar PMID:10737990; ISO PMID:24940672
